Organism: Homo sapiens
Source: ENCORI (starBase), predicted sites supported by Argonaute CLIP-seq

Targets (1237):
AAMP, AAR2, ABCB8, ABCD1, ABCF2, ABHD2, ABL1, ABLIM3, AC007192.1, AC009133.6, AC011511.4, AC015813.2, AC025165.3, AC068580.4, AC068946.2, AC087289.3, AC093525.2, AC104581.2, AC105052.3, AC120114.4, AC124312.1, AC132217.2, ACADVL, ACKR3, ACOT7,
ACOX1, ACP2, ACTN4, ACTR1A, ACTR1B, ACTR2, ACTR3B, ACVRL1, ADARB1, ADCK2, ADCY1, ADGRL1, ADM, ADM2, AFDN, AFF1, AGAP3, AGFG2, AGPAT3, AGRN, AHI1, AHRR, AHSA1, AIF1L, AJUBA,
AKAP1, AKAP8, AKT1, AKT1S1, AKT2, AL031708.1, AL591806.2, ALAD, ALDH1A2, ALG10, ALG10B, ALPK3, ALPP, AMER1, AMMECR1L, ANGEL1, ANKRD11, ANKRD13A, ANKRD13B, ANKRD52, ANTKMT, AP000944.5, AP1G1, AP1M1, AP1S1,
AP5B1, APLN, ARF1, ARF3, ARFGAP1, ARFRP1, ARHGAP33, ARHGEF12, ARHGEF16, ARHGEF17, ARHGEF6, ARHGEF7, ARID3A, ARID3B, ARID5B, ARIH2, ARK2C, ARL2BP, ARL8A, ARMC5, ARPC4, ARPIN, ASB13, ASS1, ATG16L1,
ATG9A, ATP2B1, ATP5F1D, ATP6V0A1, ATP6V0B, ATP6V0C, ATP8B2, ATP9A, ATXN1, ATXN2L, ATXN7L3, AXIN1, AXIN2, B3GALT6, B3GAT3, B4GALT1, BAHD1, BAK1, BAZ1B, BAZ2A, BBC3, BCL2, BCL2L2, BCL2L2-PABPN1, BCL3,
BCL9L, BEND3, BLOC1S3, BLOC1S5-TXNDC5, BMF, BOK, BRD2, BRD3, BRD8, BRPF1, BRPF3, BRSK2, BSG, BSN, BTBD2, BTG2, BTN2A2, BX255925.3, C11orf68, C12orf76, C19orf25, C1orf198, C6orf120, C8orf33, CACNA1C,
CACNG8, CALCOCO2, CALM3, CALR, CAMK2D, CAMK2G, CAMSAP3, CANT1, CAPNS1, CAPZB, CARM1, CARMIL1, CARNS1, CASKIN1, CASP2, CASZ1, CBARP, CBR1, CBS, CBX1, CBX2, CBX6, CC2D1A, CCDC106, CCDC71,
CCDC8, CCDC97, CCL22, CCM2, CCND1, CCND2, CCNT1, CD276, CD2BP2, CD34, CD44, CD83, CD93, CDC34, CDC37, CDC42BPB, CDC42EP2, CDCA5, CDH5, CDK16, CDK2, CDK5, CDON, CDR2L, CDT1,
CEBPB, CECR2, CELF2, CELSR1, CEMIP2, CENPB, CENPM, CEP164, CEP170B, CERCAM, CERK, CES2, CFL2, CGN, CHAC1, CHAF1A, CHD5, CHKA, CHMP1A, CHRNA2, CHST3, CHTF8, CITED4, CLASP1, CLCN7,
CLDN4, CLDN5, CLIP3, CLN6, CLSTN3, CLTB, CLUH, CLVS2, CMTM4, CMTR1, CNNM3, CNNM4, CNP, CNTFR, COL6A1, COL6A2, COMMD7, COPS7B, COX19, CRACR2B, CRAMP1, CRAT, CREB3L2, CREBZF, CRTC3,
CSK, CTDSP1, CTDSPL, CTSA, CTSD, CTXN1, CUX1, CX3CL1, CXCL12, CYB561D1, CYB5D1, CYB5R3, CYC1, CYFIP2, CYP26B1, CYTH3, DAB2IP, DAG1, DAZAP2, DBN1, DBNDD1, DCAF7, DCLK1, DCP1A, DCTN2,
DCTN3, DCTN6, DDA1, DDI2, DDX3X, DDX56, DDX6, DERPC, DFFA, DGCR2, DGCR8, DGKD, DHCR7, DHFR, DIP2B, DIRAS1, DLC1, DLG3, DLGAP4, DLX1, DMWD, DNAAF9, DNAJA4, DNAJB1, DNAJC5,
DNPEP, DOK6, DOLPP1, DPP9, DPYSL2, DPYSL4, DPYSL5, DSTYK, DTX2, DUS3L, DUSP7, DVL1, DYNLL2, DYRK1B, EARS2, ECE1, EEF2, EEIG1, EFHD2, EFNA1, EFR3A, EFTUD2, EGFL7, EGR1, EHD1,
EHD2, EHMT1, EI24, EIF4G1, EIF5A, ELAVL1, ELK1, ELOF1, ELOVL5, ELOVL6, ELP5, EMC1, EMP1, EMP2, ENAH, ENHO, ENSA, ENTPD4, EPHA2, EPHB4, EPN1, ERBB2, ESAM, ESPL1, ESPNL,
ESRRA, ESYT1, EVI5L, EXOC8, EXOSC6, F11R, FADD, FADS1, FADS2, FAIM2, FAM117A, FAM131A, FAM168A, FAM193B, FAM20C, FAM219A, FAM222B, FAM234A, FAM43A, FAM53B, FARP1, FASN, FASTK, FBLIM1, FBRS,
FBXL16, FBXL19, FBXO31, FBXO41, FBXO46, FBXW11, FBXW8, FER, FGFR1, FGFR3, FHOD1, FIGNL2, FKBP8, FLNA, FLNB, FLOT2, FMNL3, FN3KRP, FNBP1, FNDC4, FOSL2, FOXJ3, FOXK1, FOXK2, FOXO3,
FOXP4, FOXQ1, FSCN1, FTL, FURIN, FYCO1, FZD1, FZD5, G6PC3, GADD45A, GAK, GALNT2, GALNT6, GANAB, GAS2L1, GATA2, GATAD2B, GCHFR, GDI1, GDI2, GFAP, GGA2, GGA3, GIGYF1, GINS3,
GIPC1, GLYR1, GMEB2, GMPPB, GNA12, GNAI2, GNAS, GNB1, GNB2, GOLGA3, GOLGA7, GOSR2, GPC1, GPD2, GPN2, GPR107, GPSM2, GPX1, GPX3, GRAMD2B, GRB2, GRIN1, GRK2, GRK6, GRPEL1,
GRPEL2, GTF3C4, GTPBP1, GUCY2D, H1-10, H2AC25, H2AX, H4C16, HDAC3, HEATR6, HECTD4, HEG1, HES6, HGS, HIC1, HIC2, HIP1, HIPK1, HIPK2, HLF, HMCES, HMG20A, HMGA1, HNF4A, HOXA11,
HOXC9, HPCAL1, HSPG2, HTD2, HYOU1, IBA57, ICMT, ID3, IFITM10, IFNLR1, IFRD2, IGF1R, IGF2, IGF2BP1, IL17RC, IL2RB, ILRUN, IMPDH1, INCENP, INO80D, INSR, IP6K1, IPO8, IPO9, IPPK,
IQSEC1, IQSEC2, IRF1, IRF2BPL, IRF4, IRS2, ITGA3, ITGA5, ITGB4, ITGB5, ITM2C, ITPRIPL2, IVNS1ABP, JAM3, JDP2, JMJD8, JPT2, JRK, JUP, KAT2A, KAZALD1, KCNC1, KCNC4, KCNJ11, KCNK5,
KCTD10, KCTD12, KCTD15, KCTD5, KDELR1, KDM6B, KHNYN, KHSRP, KIAA0319L, KIAA0930, KIAA1549, KIAA2013, KIF13B, KIF1A, KIF1C, KIF3B, KLC2, KLF10, KLF16, KLHDC3, KLHL21, KLHL22, KMT2B, KMT2D, KPNA6,
KRAS, KREMEN2, LARP1, LASP1, LCP1, LDB1, LDB2, LDB3, LDLR, LDLRAD3, LDLRAP1, LDOC1, LEMD2, LFNG, LIF, LIFR, LINGO1, LLGL1, LMNB2, LMTK2, LMX1B, LOXL2, LPCAT1, LPIN2, LRCH4,
LRFN1, LRFN4, LRP6, LRRC14, LRRC41, LRSAM1, LSM14B, LSM4, LTBP2, LTBP3, LTBP4, LUC7L2, LUZP1, LYPLA2, LZTR1, MACF1, MAD2L2, MAFF, MAFG, MAFK, MAG, MAP1B, MAP2K7, MAP3K11, MAP3K3,
MAP3K8, MAP4, MAP4K2, MAP7D1, MAPK14, MAPKAPK2, MAPKBP1, MARK2, MAT2A, MAU2, MBD3, MCC, MCL1, MCM2, MCRS1, MECP2, MED26, MEF2A, MEF2D, MEGF8, METAP2, METTL3, MFSD12, MGAT1, MICALL1,
MID1IP1, MIDN, MIGA2, MINK1, MKNK2, MLF2, MLLT1, MLX, MLXIP, MLYCD, MMP14, MOB2, MOB3A, MOCS2, MOGS, MPI, MPRIP, MRC2, MRPL37, MRPL38, MRPL54, MRPS10, MRPS16, MRPS25, MRPS34,
MSN, MTCL2, MTERF4, MTF1, MTG1, MTHFR, MTMR1, MTR, MTSS2, MTUS1, MUL1, MVB12B, MVD, MYADM, MYH9, MYL6, MYO18A, MYO19, MYO1D, N4BP3, NAA60, NACC1, NADSYN1, NALF2, NAMPT,
NAP1L4, NAPA, NAT9, NAV1, NBEAL2, NCK2, NCS1, NDEL1, NDRG4, NDST1, NECTIN1, NEDD8, NEMP1, NETO2, NF2, NFE2L1, NFIB, NFIC, NFIX, NIBAN2, NKIRAS2, NLE1, NLGN2, NME3, NME4,
NPLOC4, NPTX1, NR2F6, NR6A1, NRP2, NRSN2, NSD1, NSUN2, NT5C, NUAK2, NUMA1, NUMBL, NUP210, NUP50, NXF1, NXN, NYNRIN, OAF, OLFM1, OSBP, OSBPL2, OSBPL5, OST4, OTUD3, P2RX5-TAX1BP3,
P2RX6, P3H2, P3H3, P3H4, PACS1, PACSIN2, PAG1, PAGR1, PAK4, PAQR4, PARVA, PBXIP1, PCBP4, PCDH1, PCGF2, PDCD6-AHRR, PDE2A, PDGFA, PDGFRB, PDPK1, PDRG1, PDXK, PDZD8, PEDS1, PELI2,
PELI3, PEX14, PFAS, PFKFB3, PGAM5, PGF, PHACTR2, PHC2, PHF8, PHLPP2, PI4KB, PIDD1, PIK3C2B, PIK3R2, PIK3R3, PIN1, PIP4P1, PITPNM2, PITX1, PKMYT1, PLA2G15, PLCD3, PLEC, PLEKHA2, PLEKHB2,
PLEKHG5, PLEKHJ1, PLK1, PLPP6, PLSCR3, PLXNA1, PLXNA3, PLXNB2, PNMA6A, PNPO, POFUT1, POFUT2, POLL, POLM, POLR2C, POLR2E, POLR2J3, POLR3H, POM121, POM121C, POMT2, PORCN, POU3F2, PPFIA3, PPFIBP1,
PPIF, PPM1F, PPME1, PPP1CC, PPP1R14B, PPP2R1B, PPP3CB, PPP5C, PRDX5, PREX1, PRKACA, PRKCSH, PROSER3, PRPS1, PRRC2C, PRRT2, PRSS22, PSAT1, PSD4, PSENEN, PSKH1, PSMF1, PTAR1, PTBP1, PTGES,
PTGES2, PTGR3, PTK7, PTMS, PTPA, PTPN1, PTPRN, PTRH1, PWWP2B, QSER1, QSOX2, RAB11FIP5, RAB1B, RAB35, RAB40C, RAB5A, RAB5B, RAB8A, RAB8B, RABL6, RAD23A, RAD51D, RAD9A, RAF1, RAI14,
RALA, RALGPS2, RANBP10, RANGAP1, RAP2B, RAPGEF1, RAPGEFL1, RARA, RARG, RASGEF1A, RAVER1, RBCK1, RBM15B, RBM19, RBM23, REEP3, REEP4, REPIN1, RER1, RET, RETREG3, RETSAT, REXO4, RFX1, RGMA,
RGS3, RHOC, RIMS3, RIMS4, RNF122, RNF187, RNF220, RNF26, RNF44, RPL13A, RPN1, RPP14, RPRD2, RPUSD1, RRP1B, RTCB, RTEL1, RTF1, RUSF1, RXRA, S100A16, S1PR3, SACK1G, SALL2, SAPCD2,
SARM1, SART3, SBK1, SCAMP2, SCAMP4, SCAMP5, SCARB1, SCD, SCN1B, SCNN1A, SDC1, SDC3, SEC16A, SEC61A1, SELENOI, SELENON, SEMA4B, SEMA6B, SEMA7A, SEPTIN11, SEPTIN8, SEPTIN9, SERPINB6, SERPINH1, SERTAD2,
SESN2, SETD1B, SETD5, SETD7, SF1, SGCB, SGTA, SH3BP2, SH3BP4, SH3BP5L, SH3GL1, SH3GLB2, SH3PXD2A, SH3PXD2B, SHANK3, SHC1, SHISA5, SHMT2, SIGMAR1, SIK1, SIK3, SIN3B, SIRPA, SIX1, SLC12A5,
SLC12A7, SLC15A4, SLC16A3, SLC16A6, SLC1A5, SLC23A2, SLC24A3, SLC25A1, SLC25A10, SLC25A23, SLC25A36, SLC25A37, SLC25A6, SLC29A1, SLC29A2, SLC2A4RG, SLC31A2, SLC35A4, SLC35B2, SLC35H1, SLC38A1, SLC38A12, SLC39A13, SLC39A14, SLC41A1,
SLC43A3, SLC44A2, SLC45A4, SLC67A2, SLC6A9, SLC71A2, SLC7A1, SLC7A2, SLC7A5, SLC9A1, SMAD2, SMAD4, SMAD5, SMC1A, SMG5, SMG7, SMIM7, SMPD1, SMURF1, SMYD5, SNAI1, SNRPB, SNRPN, SNX12, SNX29,
SOX11, SOX18, SP1, SP2, SPATA2L, SPECC1L, SPIB, SPPL2B, SPPL3, SPSB1, SPTBN4, SREBF1, SREBF2, SRF, SRRM1, SRRM2, SRRM4, SRSF1, SSBP4, SSH1, STAC2, STARD13, STARD3, STAT3, STAT5B,
STC2, STEAP3, STIP1, STK10, STK25, STK35, STK40, STMP1, STOML1, STRADB, STRBP, STUM, STX12, STX16, STYX, SUMF2, SUN2, SUSD5, SV2A, SYDE1, SYNE3, SYNGR1, SYNPO, SYNRG, SYS1,
SYT7, SYTL1, SZT2, TADA2B, TAF5L, TAGLN2, TAMALIN, TAOK1, TAX1BP3, TBC1D13, TBC1D14, TBC1D24, TBC1D5, TBX2, TCAF1, TCAP, TCF3, TCF7L2, TEAD2, TEAD3, TECPR2, TECR, TENT4A, TFAP4, TFDP2,
TFRC, TGFBI, TGFBR1, TGIF2, TGM2, TGOLN2, THEM6, THRA, THRAP3, TIMM13, TIMM50, TIMP2, TLE5, TLN1, TLNRD1, TM9SF4, TMBIM1, TMCC2, TMED3, TMEM121B, TMEM131, TMEM161A, TMEM168, TMEM177, TMEM184A,
TMEM184B, TMEM214, TMEM25, TMEM256-PLSCR3, TMEM259, TMEM37, TMEM80, TMEM94, TMOD2, TMSB4X, TNFRSF12A, TNFRSF1A, TNFSF12, TNFSF15, TNPO2, TNRC18, TNRC6A, TNRC6B, TNS1, TNS3, TOB1, TOB2, TOLLIP, TOM1, TOMM34,
TOR2A, TOR4A, TP53I11, TPPP, TRAF3, TRAF7, TRAFD1, TRAPPC1, TRAPPC14, TRIM14, TRIM47, TRIM65, TRIM8, TRIP6, TRMT2A, TRPC4AP, TSFM, TSKU, TSPAN7, TSPAN9, TSPYL2, TSR2, TTLL12, TTYH3, TUB,
TUBGCP6, TXLNA, TXNDC5, TYRO3, UAP1L1, UBAP2L, UBE2G2, UBE2J2, UBE2L3, UBE2M, UBE2O, UBE4A, ULK1, UNK, UPK3BL1, UQCRC1, URGCP, URM1, USF1, USP22, VAMP1, VCL, VGLL3, VKORC1L1, VPS37B,
VPS37D, VPS39, VRK3, WASF2, WASF3, WBP2, WDCP, WDR1, WDR5, WDR7, WDTC1, WNT7B, WNT9A, WTIP, XIRP1, XPO4, YKT6, ZBTB4, ZBTB47, ZBTB7A, ZBTB7B, ZC3H7B, ZC3HAV1, ZCCHC3, ZDHHC1,
ZDHHC12, ZDHHC3, ZDHHC5, ZDHHC8, ZER1, ZFP36, ZFP36L2, ZFP91, ZKSCAN8, ZMAT2, ZMIZ1, ZMIZ2, ZMYM3, ZMYM4, ZMYND8, ZNF12, ZNF205, ZNF275, ZNF33A, ZNF366, ZNF445, ZNF469, ZNF512B, ZNF516, ZNF518A,
ZNF562, ZNF589, ZNF609, ZNF672, ZNF696, ZNF70, ZNF740, ZNF764, ZNF768, ZNF787, ZSWIM1, ZSWIM8

microRNA: hsa-miR-296-5p
